ribonuclease mrp complex
Homo sapiens, Harmonizome dataset COMPARTMENTS Text-mining Protein Localization Evidence Scores

A ribonucleoprotein complex that contains an RNA molecule of the snoRNA family, and cleaves the rRNA precursor as part of rRNA transcript processing. It also has other roles: In S. cerevisiae it is involved in cell cycle-regulated degradation of daughter cell-specific mRNAs, while in mammalian cells it also enters the mitochondria and processes RNAs to create RNA primers for DNA replication. (Gene Ontology, GO_0000172)

Set type: cellular component
Association: protein-cellular component associations from automated text-mining of biomedical literature
Measurement: association by text-mining

Genes (10):
RPP38, RPP25, RPP30, POP4, RPP40, RPP14, POP5, RPP21, CCNB2, RNASEH2A
